Transcription factor: ZKSCAN4 (zinc finger with KRAB and SCAN domains 4)
Species: Homo sapiens
Database: ChEA3 tissue library, other lower GI
Content: genes co-expressed with the factor in samples of this tissue

Co-expressed genes (300):
ZXDA, BORA, SYCP2L, TADA1, PURG, TSEN15, RGR, RP11-673E1.3, ZNF45, ZNF627, WDR47, ENOX1, PCDHB15, CLCN4, SUCLG2P4, RINT1, ZSCAN26, MTND4P26, FASTKD2, DRGX, UBTD2, SLC25A14P1, EEF1A1P31, USP13, POGLUT1,
RFXAP, RP11-111K18.1, DUS4L, KLHDC1, PRMT3, ZBTB11, SLBP, ZFP1, PPP2R5E, AZI2, SGPP1, RCBTB2, ZNF182, TTC33, FRS2, PLRG1, RNF11, ZNF181, RNF138, PPM1D, C5orf15, DIS3, AL590762.11, ATMIN, WDR5B,
EED, CACNA2D1, NPM1P21, SENP1, ZFP28, POLR2B, RNF38, HNRNPLL, RDH14, RAB39B, POLR2M, SOS1, CBLL1, PRTFDC1, OSBPL1A, ZMYND11, ZNF146, MSANTD2, AGK, CARNMT1, RP11-835E18.4, FEM1C, DARS2, MRS2, ATF2,
ZBTB33, FAM8A1, RP13-228J13.6, UBXN2B, UBE4A, BIVM, RCOR3, ZNF252P, CCDC126, ZSCAN12, RP11-384B12.3, ABCA11P, PRKD1, LRRC40, ETV3, KLHL9, USPL1, SYCP2, MTNAP1, ZNF195, FHIP2A, FBXO11, DESI2, EIF3E, GLRB,
ZFP69B, ANKRD61, TIGD7, PRKD3, HMGB1P27, PIAS1, ZBTB5, ZC3H7A, CDC23, GDI2, NFYB, ZXDB, TENT2, MANEA, EEF1AKMT2, ZNF41, CATSPERT, MTMR6, THAP5P1, ZNF354C, RP11-449H3.1, ASF1A, MKRN2, ZNF12, CTD-2514C3.1,
RMP64, MSL2, CRYZP1, CCNJ, INPP5F, TMEM184C, ORMDL1, MINDY3, VEZF1, BPNT2, ZNF92, CDK19, MED20, TBC1D23, SAMTOR, NEDD1, GABPA, ZKSCAN8, MARCHF7, HCFC2, CCDC117, GNPDA2, PLEKHA8, PDGFC, USP44,
DIMT1, PRDM6, ZNF781, ZNF25, NMD3, WDR36, C10orf88, ATG5, GTF3C4, ZFR, CNOT6, ZNF227, WDR75, RNF139, BTBD1, ALKBH8, MED23, ZNF17, MOSPD2, GUF1, LZTFL1, WDR26, RFX7, LATS1, PCNX4,
TGDS, EFCAB8, MAPK8, HSPA13, ZBTB26, WDR35, ST6GALNAC3, NCK1, SLC35A5, RNF146, IGIP, DCAF17, MARCHF5, MAP3K7, MBTD1, TMX1, BMI1, SMARCA5, PAXBP1, MCTS2, NDC1, CNIH1, TRMT5, CLOCK, SPART,
G2E3, PRPS1P2, DCLRE1A, TAS2R14, CCNE1, RAB22A, MBTPS2, C5orf22, RHOT1, RB1, SMAD5, MIB1, TCF12, ZNF81, FKTN, TMX3, TMEM87B, TAF5, SPATA31H1, PLCD4, RP11-192M23.1, ARHGAP42, TMEM106B, MTFR1, MBIP,
ATAD1, MEX3C, MIA3, NHLRC2, AC007790.4, PRDM10, RPE, FBXO3, RAD18, C2CD5, TAS2R5, SMARCAD1, RIC8B, TTC32, CUL3, OPA1, COPS4, POGLUT2, YOD1, EPM2AIP1, BRAF, SIKE1, RASA1, TBCEL, NDUFB4P8,
TRAPPC13, PRKAR1A, TOP2B, SLC30A9, AL592183.1, GTF2H1, GMPS, NLGN1, FAM117B, UBA3, TTC3P1, CGGBP1, MINPP1, HS2ST1, PABIR1, POT1, TBC1D4, FAM20B, SNX14, NOP56P3, QKI, FBXO30, DCUN1D4, CUL2, NEMP2,
PAIP1, ABHD17B, PPM1A, RBM45, CHIC1, TLK1, IMPACT, ZNF132, KLHL2, ZNF449, VCPKMT, ZBTB6, SCYL2, RALGAPB, KIFBP, RAB14, SOCS4, MFAP3, LEMD3, ARV1, SLC25A12, ZHX1, ZBTB1, CPNE3, CEP120
